# rRNA transcription

Organism: Homo sapiens
Source: Harmonizome dataset GO Biological Process Annotations 2023
Set type: biological process
Association: gene-biological process associations from curated gene annotations
Measurement: association by literature curation

The synthesis of ribosomal RNA (rRNA), any RNA that forms part of the ribosomal structure, from a DNA template. (Gene Ontology, GO_0009303)

Genes (18):
- GTF3C6 (general transcription factor IIIC subunit 6)
- ANG (angiogenin)
- MARS1 (methionyl-tRNA synthetase 1)
- CAVIN1 (caveolae associated protein 1)
- GTF3C4 (general transcription factor IIIC subunit 4)
- NIFK (nucleolar protein interacting with the FHA domain of MKI67)
- SIRT7 (sirtuin 7)
- GTF3C3 (general transcription factor IIIC subunit 3)
- TCOF1 (treacle ribosome biogenesis factor 1)
- ZFP36L1 (ZFP36 like 1 zinc finger CCCH-type)
- GTF3A (general transcription factor IIIA)
- GTF3C2 (general transcription factor IIIC subunit 2)
- POLR1E (RNA polymerase I subunit E)
- GTF3C1 (general transcription factor IIIC subunit 1)
- SPIN1 (spindlin 1)
- TAF1B (TATA-box binding protein associated factor, RNA polymerase I subunit B)
- GTF3C5 (general transcription factor IIIC subunit 5)
- POLR1G (RNA polymerase I subunit G)

Link: http://amigo.geneontology.org/amigo/term/GO_0009303
